Organism: Homo sapiens
Source: Enrichr library CellMarker 2024
Set type: marker genes of a cell type
Resource: http://bio-bigdata.hrbmu.edu.cn/CellMarker/

Genes (11):
- KIR2DS4 (killer cell immunoglobulin like receptor, two Ig domains and short cytoplasmic tail 4 (gene/pseudogene))
- GGT1 (gamma-glutamyltransferase 1)
- SAMD3 (sterile alpha motif domain containing 3)
- NCR3 (natural cytotoxicity triggering receptor 3)
- FCGR3A (Fc gamma receptor IIIa)
- KIR2DL1 (killer cell immunoglobulin like receptor, two Ig domains and long cytoplasmic tail 1)
- NCAM1 (neural cell adhesion molecule 1)
- GZMB (granzyme B)
- MXRA8 (matrix remodeling associated 8)
- GNLY (granulysin)
- ICAM1 (intercellular adhesion molecule 1)

Gene set: Natural Killer Cell Brain Human
